Relations of Homo sapiens FRS2 in MSigDB transcription factor motif sets, through Pathway Commons

FRS2 has its expression controlled by ELK1; FOXO4; GABPA; GABPB1; GABPB2; NF1; SP1.